L3MBTL3 (L3MBTL histone methyl-lysine binding protein 3)
Homo sapiens, ChEA3 tissue library, colon

Content: genes co-expressed with the factor in samples of this tissue

Co-expressed genes (300):
ELAPOR2, BICD1, SMCO3, USP13, MYH10, TM4SF18, THSD1, CH17-296N19.1, CNTNAP3P2, SLC30A3, ANGPT2, EXOC6, PODXL, ESM1, PIEZO2, EFEMP1, SELENON, MYCT1, ARHGAP29, RPL13AP5, DIPK1B, ROBO4, FAR2P2, QRFPR, PDE2A,
PCDH12, BMP6, KLHL4, CDH5, ERG, P4HA3, HMGN2P15, CDK2AP2P2, LRRC70, TIE1, TSPAN18, TBX1, ART4, FLT4, ECSCR, MYLK2, PEAR1, HECW2, GPRC5B, CNTNAP3, AC011043.2, AC011841.1, CASP12, GRB10, AFAP1L1,
AC112198.1, GNG11, RP11-1012A1.7, TCF7L1, MAP4K4, TMEM235, LDB2, GIPC3, RASGRF2, PDGFB, KIF17, RP11-101E5.7, LEPR, PLXND1, CDK2AP1, MRPL50P2, HCRTR1, FGD5, HHIP, TBX18, RP11-599J14.2, TAL1, SMYD2, CNTNAP3B, TIPE3,
AC073621.2, CDH13, KDR, RDX, WASF1, COL4A2, N4BP3, COL4A1, CNTNAP1, PECAM1, LRRC8C, ZNF618, MRGPRX4, CYP2AC1P, HNRNPUP1, GOLGA8K, GALNT18, ANKRD50, DIPK2B, MAP7D3, CRIM1, TGFBR2, ABCA4, RP11-435F17.3, ZNF521,
TBC1D4, BMX, CNN3, FTH1P15, NTN4, VIM, HOMER3, RHOJ, TANC2, AC004837.3, BEND3P2, PTGER4P2, ABLIM3, RPS6KA2, THBS1, TNFSF18, ANKRD1, LAMP3, IL6ST, RELN, TNFAIP1, CCDC188, SNCA, CCDC74A, SEC14L1,
SRGAP2D, NDRG4, RP11-748H22.1, PDPN, PRCP, MMP21, IPO9, USP31, CYP26C1, ITGB3, FBXL7, VAT1, ELK3, MLLT10, NRN1, CDK17, RP11-322E11.6, GJA1, DOCK9, CALCRL, SLC6A17, CYB5R3, RIPOR1, GRAP, NRG3,
RP11-3J10.7, MSANTD3-TMEFF1, DNAJC5G, CAV2, PCDHGA11, PLSCR4, ENG, MMRN1, SLC2A12, OMG, FOXC2, NID1, GRAPL, NUAK1, VWFP1, INKA1, AL589743.1, EGFL7, DSTNP1, HERC2P2, GLRB, ABCB10P4, SEMA3G, PIR, PPM1F,
CAVIN2, MID2, OR1L8, CSGALNACT1, SLC9B2, ANKRD55, PXDN, MOV10L1, CD34, SIRPA, HMGN2P3, FABP5P7, EXOC3L1, HTR1B, CTD-3148I10.9, LRRC32, SEPTIN5, SHE, NTAN1, CEP170, TEAD2, FMNL2, HSPG2, CCNJ, YEATS2,
PROX1, MEF2C, MARK4, MTHFD1L, ATF6, RP11-51F16.8, GOLGA8H, INVS, NRP2, RAI14, OTOF, ARHGAP18, SHROOM4, CAPRIN2, GNAI2, GBGT1, ALPK3, ZFPM2, MAGI1, ADGRF5P2, GIMAP8, TMOD2, SNRPEP4, OPN1LW, FZD4,
RAB11FIP5, LAMB2, HOXD8, MOSMO, CAV1, PLEKHA3P1, ALDH1A1, CETP, ADGRL4, HYAL2, PLS3, KIF3C, ZKSCAN8, WRN, SYT1, SPHK1, ARHGEF7, MSANTD3, AC000078.5, ARHGEF28, PIEZO1, TMEFF1, PSG8, VWF, DOCK6,
YLPM1, MAP4K5, ATP11A, AC027682.1, AC255361.1, CCDC74B, ZDHHC14, APLP2, PCDHGB7, TDRD10, SACS, NINL, CTD-2319I12.10, AKR1C7P, CCM2L, SEC22C, EHD2, IGF2BP2, ITPRIP, TEK, TUBB6, USP32, S1PR1, KCTD12, BCL6B,
MAPK11, TCF4, HNRNPA1P49, UHRF2, HERC2P3, ARHGAP31, TMEM255B, ISY1-RAB43, ARHGEF10, SRGAP2, HEY1, CIBAR1, EXTL3, SHC1, TEKT4, ETAA1, TP53BP1, ARAP3, ZMYM4, POLR3D, WWTR1, HOXD4, DCBLD2, DYSF, NR2F1
